# ABalpapapp

Organism: Caenorhabditis elegans
Source: WormBase anatomy annotations

embryonic cell

Genes expressed here (3):
- egl-18 (Putative transcription factor egl-18): WBPaper00004833
- elt-6 (Transcription factor elt-6): WBPaper00004833
- hcp-3 (Histone H3-like centromeric protein hcp-3): uncertain, WBPaper00005281

Genes expressed here: WBPaper00040986 (5):
ceh-41, fkh-4, myrf-2, nhr-49, R144.3

Identifier: WBbt:0006456
Parent terms: is a embryonic cell
